# Aneuploidy

Organism: Homo sapiens
Source: Comparative Toxicogenomics Database

Marker or mechanism genes (5):
- TLX1 (T cell leukemia homeobox 1): PMID 20972433
- KIF11 (kinesin family member 11): PMID 17974955
- CKAP5 (cytoskeleton associated protein 5): PMID 24976383
- TRIP13 (thyroid hormone receptor interactor 13): PMID 28553959
- AURKA (aurora kinase A): PMID 24976383

Identifier: MESH:D000782
